microRNA set: NONHSAG011023
Species: Homo sapiens
Database: miEAA, NPInter mature

microRNAs (6):
- hsa-miR-103a-2-5p
- hsa-miR-129-2-3p
- hsa-miR-129-5p
- hsa-miR-205-5p
- hsa-miR-218-1-3p
- hsa-miR-520f-3p
